# EFO27

Organism: Homo sapiens
Source: Harmonizome dataset CCLE Cell Line Gene Expression Profiles
Set type: cell line
Association: gene-cell line associations by differential expression of gene across cell lines
Measurement: gene expression by microarray

Human ovary adenocarcinoma cell line; established from the solid omental metastasis of a mucinous papillary adenocarcinoma of the ovary of a 36-year-old woman in 1979. (BRENDA Tissue and Enzyme Source Ontology, BTO_0002033)

High expression (154):
IL36A, AGPAT2, KDM1A, MGC27382, SEC14L4, EGFL7, KRT71, GHSR, EFNB3, TNFSF9, POU5F1P3, C11orf86, RABL6, MKRN2, FNDC10, ARHGEF25, MMP19, DNASE1L1, ELOVL3, SCARNA17, NSFL1C, ULBP3, PEMT, RSPO4, PTPRF,
KCNJ9, SLC1A6, RAC3, PIERCE1, ACADVL, PSORS1C3, CD70, TMEM74B, DUSP9, ROBO3, HDHD5-AS1, ANKZF1, ATP4A, PTGIS, LOC100506271, GLP2R, BMAL1, CCDC87, NAA10, KRT81, EZR, ALDOC, EIF5A, SPINK6, SNTA1,
NUDT18, PHOSPHO1, ZSWIM1, TRIM32, GDE1, GATA5, SCAMP2, AK1, ZDHHC12, MEIS3, ZNF280A, PTPN4, DIPK1B, DNAJC25, MPI, FABP4, C15orf32, SIRT4, HRCT1, ZMYND10, CDKN3, DOLK, MORN5, MAL, BICD2,
NKX2-3, CKS2, TRAV8-1, PIAS2, ENO1, MAVS, SPINK7, KCNQ4, FLJ30679, DPM2, SLC22A5, TP53BP1, ABCG4, ATG9A, SLC2A6, TMEM141, BCKDK, NEURL1, CALHM3, UNC119, PROSER2, LOC151484, TNFRSF18, LIFR-AS1, ANKS6,
CST13P, PLD3, ST6GALNAC6, KCNK1, TMEM139, ADORA2B, MRPS2, FSTL3, WRAP53, IGHV3-23, CDA, FTHL17, LOC692247, SCAMP4, WDR54, NLGN2, CELA2B, ALPP, ZDHHC19, SACK1D, MMP11, TMEM52, PNLIPRP1, LSMEM1, LOC100505985,
RBBP9, GSG1L, LMO4, SPACA9, ARK2C, KCNIP3, TSNAXIP1, PTK7, PCDH1, POMGNT2, TMIE, CNFN, MRPL28, SEPTIN4, TUBB4B, LCN1, MIR210HG, INSL3, TMEM266, GOLGA2, NDRG3, GRK1, ADCY10, INHBB, OAZ2,
ADAM19, TSNARE1, ELFN2, FBXO42

Low expression (138):
- UBA2 (ubiquitin like modifier activating enzyme 2)
- FETUB (fetuin B)
- TEX13A (testis expressed 13A)
- MBL2 (mannose binding lectin 2)
- MARF1 (meiosis regulator and mRNA stability factor 1)
- LRRC41 (leucine rich repeat containing 41)
- GUCY1A2 (guanylate cyclase 1 soluble subunit alpha 2)
- ADGRF5 (adhesion G protein-coupled receptor F5)
- HEPACAM (hepatic and glial cell adhesion molecule)
- SPAG6 (sperm associated antigen 6)
- SLC26A3 (solute carrier family 26 member 3)
- N4BP2 (NEDD4 binding protein 2)
- LOC146513
- WFDC12 (WAP four-disulfide core domain 12)
- DRICH1 (aspartate rich 1)
- SLC25A18 (solute carrier family 25 member 18)
- RASSF9 (Ras association domain family member 9)
- BTG3 (BTG anti-proliferation factor 3)
- ADORA2A-AS1 (ADORA2A antisense RNA 1)
- LINC00326 (long independently transcribed non-coding RNA 326)
- SPARCL1 (SPARC like 1)
- ARHGAP15 (Rho GTPase activating protein 15)
- IFNA21 (interferon alpha 21)
- LPAL2 (lipoprotein(a) like 2 (pseudogene))
- CHMP5 (charged multivesicular body protein 5)
- FGF20 (fibroblast growth factor 20)
- PPP3R1 (protein phosphatase 3 regulatory subunit B, alpha)
- OR2H2 (olfactory receptor family 2 subfamily H member 2)
- LOC100507468
- OPN4 (opsin 4)
- FCRLA (Fc receptor like A)
- MBD4 (methyl-CpG binding domain 4, DNA glycosylase)
- MSH2 (mutS homolog 2)
- FBN2 (fibrillin 2)
- OR1A1 (olfactory receptor family 1 subfamily A member 1)
- GRAP2 (GRB2 related adaptor protein 2)
- PPP4R1L (protein phosphatase 4 regulatory subunit 1 like (pseudogene))
- SERPINI2 (serpin family I member 2)
- SCRIB (scribble planar cell polarity protein)
- PRKY (protein kinase Y-linked (pseudogene))
- LINC01547 (long independently transcribed non-coding RNA 1547)
- IGHV3-72 (immunoglobulin heavy variable 3-72)
- ADH1A (alcohol dehydrogenase 1A (class I), alpha polypeptide)
- FAM216B (family with sequence similarity 216 member B)
- DICER1 (dicer 1, ribonuclease III)
- PPIEL (peptidylprolyl isomerase E like (pseudogene))
- DMRT1 (doublesex and mab-3 related transcription factor 1)
- PIK3R4 (phosphoinositide-3-kinase regulatory subunit 4)
- DYNLT3 (dynein light chain Tctex-type 3)
- MIOS (meiosis regulator for oocyte development)
- EYA2 (EYA transcriptional coactivator and phosphatase 2)
- CARD18 (caspase recruitment domain family member 18)
- RIMS1 (regulating synaptic membrane exocytosis 1)
- TSSK4 (testis specific serine kinase 4)
- CUBN (cubilin)
- BRS3 (bombesin receptor subtype 3)
- DDX59 (DEAD-box helicase 59)
- RABGGTB (Rab geranylgeranyltransferase subunit beta)
- FASTKD2 (FASTK mitochondrial RNA regulator 2)
- TULP2 (TUB like protein 2)
- LDB2 (LIM domain binding 2)
- DCAF12 (DDB1 and CUL4 associated factor 12)
- GPD2 (glycerol-3-phosphate dehydrogenase 2)
- CACNA1F (calcium voltage-gated channel subunit alpha1 F)
- SRP54 (signal recognition particle 54)
- TOPORS (TOP1 binding arginine/serine rich protein, E3 ubiquitin ligase)
- KRTAP9-3 (keratin associated protein 9-3)
- CELF6 (CUGBP Elav-like family member 6)
- CYP51A1 (cytochrome P450 family 51 subfamily A member 1)
- NAV2-AS4 (NAV2 antisense RNA 4)
- BOD1L2 (biorientation of chromosomes in cell division 1 like 2)
- SPHKAP (SPHK1 interactor, AKAP domain containing)
- ADSS2 (adenylosuccinate synthase 2)
- LOC100507506
- LOC100506834
- TCHP (trichoplein keratin filament binding)
- IL17D (interleukin 17D)
- GARIN2 (golgi associated RAB2 interactor family member 2)
- NEK7 (NIMA related kinase 7)
- GCNT4 (glucosaminyl (N-acetyl) transferase 4)
- LIN7C (lin-7 cell polarity scaffold C)
- TMPRSS13 (transmembrane serine protease 13)
- MYNN (myoneurin)
- COL22A1 (collagen type XXII alpha 1 chain)
- LINC00112 (long independently transcribed non-coding RNA 112)
- RAB11B (RAB11B, member RAS oncogene family)
- UBR1 (ubiquitin protein ligase E3 component n-recognin 1)
- SOX5 (SRY-box transcription factor 5)
- OR4N4 (olfactory receptor family 4 subfamily N member 4)
- TAF2 (TATA-box binding protein associated factor 2)
- SLC48A1 (solute carrier family 48 member 1)
- EGR3 (early growth response 3)
- REG1B (regenerating family member 1 beta)
- TBL1X (transducin beta like 1 X-linked)
- KCNV1 (potassium voltage-gated channel modifier subfamily V member 1)
- MAN2A1 (mannosidase alpha class 2A member 1)
- CPLX2 (complexin 2)
- SPRR1A (small proline rich protein 1A)
- SLC10A7 (solute carrier family 10 member 7)
- LOC401442 (uncharacterized LOC401442)
- CNST (consortin, connexin sorting protein)
- SEPTIN4 (septin 4)
- SPMIP2 (sperm microtubule inner protein 2)
- TMA16 (translation machinery associated 16 homolog)
- RBBP5 (RB binding protein 5, histone lysine methyltransferase complex subunit)
- ZNF461 (zinc finger protein 461)
- MAP3K5 (mitogen-activated protein kinase kinase kinase 5)
- RAD1 (RAD1 checkpoint DNA exonuclease)
- AMER1 (APC membrane recruitment protein 1)
- TREML2 (triggering receptor expressed on myeloid cells like 2)
- OR7C1 (olfactory receptor family 7 subfamily C member 1)
- SPMIP9 (sperm microtubule inner protein 9)
- ANTXR2 (ANTXR cell adhesion molecule 2)
- ATP2B1 (ATPase plasma membrane Ca2+ transporting 1)
- QTRT2 (queuine tRNA-ribosyltransferase accessory subunit 2)
- HCCAT5 (hepatocellular carcinoma associated transcript 5)
- PNLIPRP3 (pancreatic lipase related protein 3)
- NR4A2 (nuclear receptor subfamily 4 group A member 2)
- AGT (angiotensinogen)
- AMBN (ameloblastin)
- NRSN1 (neurensin 1)
- FAM24A (family with sequence similarity 24 member A)
- ZFPM2 (zinc finger protein, FOG family member 2)
- UMODL1-AS1 (UMODL1 antisense RNA 1)
- LRAT (lecithin retinol acyltransferase)
- UNC5C (unc-5 netrin receptor C)
- HCN1 (hyperpolarization activated cyclic nucleotide gated potassium channel 1)
- GAN (gigaxonin)
- CD93 (CD93 molecule)
- LELP1 (late cornified envelope like proline rich 1)
- SLC23A1 (solute carrier family 23 member 1)
- GRAMD2A (GRAM domain containing 2A)
- ERCC3 (ERCC excision repair 3, TFIIH core complex helicase subunit)
- PDS5A (PDS5 cohesin associated factor A)
- CASQ1 (calsequestrin 1)
- LYPLAL1 (lysophospholipase like 1)
- GABRR2 (gamma-aminobutyric acid type A receptor subunit rho2)
- KCNAB1 (potassium voltage-gated channel subfamily A regulatory beta subunit 1)
